MIT domain binding (GO:0090541)
Homo sapiens, miEAA, GO Annotations indirect mature

microRNAs (129):
hsa-miR-3926, hsa-miR-548x-3p, hsa-miR-4452, hsa-miR-3122, hsa-miR-7977, hsa-miR-138-5p, hsa-miR-3622a-3p, hsa-miR-183-3p, hsa-miR-6516-5p, hsa-miR-7847-3p, hsa-miR-6514-3p, hsa-miR-7162-3p, hsa-miR-877-3p, hsa-miR-5699-3p, hsa-miR-6780a-5p, hsa-miR-6732-3p, hsa-miR-214-5p, hsa-miR-1468-3p, hsa-miR-555, hsa-miR-7160-5p, hsa-miR-1185-5p, hsa-miR-548ah-3p, hsa-miR-4722-5p, hsa-miR-873-5p, hsa-miR-6788-5p,
hsa-miR-6883-5p, hsa-miR-1-3p, hsa-miR-4649-3p, hsa-miR-8063, hsa-miR-4684-5p, hsa-miR-6130, hsa-miR-6893-5p, hsa-miR-4421, hsa-miR-3913-5p, hsa-miR-3614-5p, hsa-miR-149-3p, hsa-miR-3689c, hsa-miR-4478, hsa-miR-10b-5p, hsa-miR-485-5p, hsa-miR-548s, hsa-miR-4663, hsa-miR-7106-5p, hsa-miR-382-3p, hsa-miR-4756-3p, hsa-miR-383-3p, hsa-miR-3929, hsa-miR-216b-5p, hsa-miR-6081, hsa-miR-8077,
hsa-miR-3165, hsa-miR-548aq-3p, hsa-miR-6873-5p, hsa-miR-6129, hsa-miR-940, hsa-miR-1228-5p, hsa-miR-30c-1-3p, hsa-miR-4468, hsa-miR-1827, hsa-miR-216a-5p, hsa-miR-1278, hsa-miR-6765-3p, hsa-miR-339-5p, hsa-miR-7854-3p, hsa-miR-6811-3p, hsa-miR-548ae-3p, hsa-miR-6785-5p, hsa-miR-6895-3p, hsa-miR-6499-3p, hsa-miR-8071, hsa-miR-6127, hsa-miR-10a-5p, hsa-miR-4456, hsa-miR-4765, hsa-miR-6880-5p,
hsa-miR-1183, hsa-miR-122-5p, hsa-miR-6133, hsa-miR-3606-5p, hsa-miR-548j-3p, hsa-miR-6818-3p, hsa-miR-4728-5p, hsa-miR-34b-3p, hsa-miR-3622b-3p, hsa-miR-1273h-5p, hsa-miR-6851-5p, hsa-miR-593-3p, hsa-miR-6500-3p, hsa-miR-6513-5p, hsa-miR-6165, hsa-miR-6849-3p, hsa-miR-6884-5p, hsa-miR-548aj-3p, hsa-miR-1292-3p, hsa-miR-192-3p, hsa-miR-4768-3p, hsa-miR-4712-3p, hsa-miR-3659, hsa-miR-3689b-3p, hsa-miR-6086,
hsa-miR-665, hsa-miR-455-3p, hsa-miR-6799-5p, hsa-miR-548am-3p, hsa-miR-6779-5p, hsa-miR-3190-5p, hsa-miR-5582-3p, hsa-miR-1260a, hsa-miR-1224-3p, hsa-miR-605-5p, hsa-miR-6808-5p, hsa-miR-544b, hsa-miR-3689a-3p, hsa-miR-1260b, hsa-miR-3689d, hsa-miR-377-5p, hsa-miR-6134, hsa-miR-4510, hsa-miR-1236-5p, hsa-miR-654-5p, hsa-miR-6077, hsa-miR-887-5p, hsa-miR-30c-2-3p, hsa-miR-1247-3p, hsa-miR-218-5p,
hsa-miR-541-3p, hsa-miR-4433a-3p, hsa-miR-450a-1-3p, hsa-miR-30b-3p
